Organism: Homo sapiens
Source: ChEA3 tissue library, endocrine glands
Content: genes co-expressed with the factor in samples of this tissue

Co-expressed genes (300):
RP11-679I18.4, RPSAP62, SPPL2C, MROH3P, PUDPP1, FAM166AP3, OR52B3P, RP11-366M4.8, RP11-504E21.1, VN1R76P, PPP1R26P5, SLC22A12, AZGP1P2, AC005014.5, OR51F3P, CTC-360J11.7, PTBP1P, ENO1P2, RP11-366M4.18, TSPY2, RP11-147B8.4, CFHR5, TSPY3, PADI6, SPATA31D2P,
RP11-85L21.5, OR1G1, OR8K5, CTC-499B15.1, RP11-126O22.6, MARK2P13, PPP1R26P2, RP11-546B8.6, PDX1, OR10K1, CTD-2126E3.5, IMPDH1P6, SRIP1, TAS2R62P, OR8D4, ZSWIM5P1, ASNSP6, OR6B1, CLUHP5, ESRRAP1, RP11-347H15.2, ZSWIM5P2, TMEM89, AC092421.1, PYHIN5P,
KRTAP5-8, CTD-2267G17.2, GAGE10, RP11-561N12.5, SMARCE1P5, RP11-378I6.2, VAX1, IFNA4, CTBP2P7, SPMAP1, RP11-379K17.5, REXO1L4P, TMCO5A, RP11-368M16.10, OR4K14, AC084121.17, AC006466.5, TSPY8, OR7E15P, TP53TG3E, LL0XNC01-116E7.5, RP11-681L4.2, TSEN15P1, CRISP1, SNRPFP2,
NPAS4, OR13C9, LPCAT2BP, RP11-25C15.1, RFKP2, AADACL3, PLA2G2F, TRMT112P7, RP5-1059H15.1, RP11-20B24.3, ZEB2P1, CH17-13I23.2, TSPY10, AC136616.1, OR7E115P, RP11-597A11.4, ITM2BP1, RP11-348A7.1, RP11-1084J3.1, C3P1, FRG2LP, GAS2L2, RPL31P52, HM190170.1, CIMIP7,
GUSBP10, FAM166AP2, RP11-635O16.1, TUBB4BP5, FAM90A21P, DUX4L34, AK4P2, KRT8P47, IFNA16, XXBAC-B476C20.10, KIF2B, RP11-160C18.4, CEND1P1, DUX4L46, SLAMF9, AC023274.6, RP11-108N13.1, RP11-126O22.7, RP11-391J13.1, KRT8P7, CYP4F34P, RP11-434C1.5, SLC38A8, RIMKLBP1, MTND5P3,
ABCD1P3, CCT4P1, CTD-2022H16.1, C1GALT1P3, RP11-306K13.1, TRPC3, TBC1D3P6, PPP2R2DP1, LMX1A, RP11-323I15.2, FUNDC2P4, RP11-351I21.6, RP11-213G2.5, RBM22P5, RP11-108B14.4, OR3A2, TRIM49D2, RP11-384B12.3, CTD-3088G3.4, HTR1B, SLC25A5P6, RP11-548K12.4, TBX10, UNC93A, IL22RA2,
DUSP29, RP11-451O13.1, C4orf50, RP11-184C23.4, OR5AW1P, RP11-44F14.4, DNM1P48, OR2T11, AC027124.2, OR10G5P, SSX7, RP11-67H24.1, RP11-19G24.2, CH507-154B10.3, RP11-378J18.6, OR4C15, RP11-536C10.11, AZGP1P1, MRPS21P8, PRB1, PCMTD1P7, RP11-96K14.1, RP11-3J11.1, POM121L10P, RP11-83A24.1,
RP11-358N4.3, AHCYP4, RPS5P2, RP11-613H2.3, GS1-304P7.2, CYP4F2, OR5P1P, USP17L7, CTB-50L17.2, KCNH4, RP11-1325J9.1, PRAMEF5, SNX33P1, OR7E111P, TRIM49D1, RP11-163O19.3, RP11-690C23.4, HMGB3P5, H1-8, COL6A4P2, SPATC1, HMGA1P7, AFG3L2P1, SDCBPP2, OR7E140P,
AC112198.1, CCIN, RP11-331F4.1, RP11-807H22.6, CTD-2110K23.1, CTD-2224J9.7, AF131216.1, RP11-9M16.3, DUX4, AC087499.5, RP11-74E24.2, RP11-9E13.4, ZSWIM5P3, OR5B2, RP11-694I15.7, SNAI3, CTD-2517O10.5, RP11-744H18.1, PGC, TP53TG3C, GARIN1A, ETV3L, PTMAP1, SPDYE20P, CYP2G2P,
PPP6R2P1, CTD-2119L1.1, PPP1R10P1, RP11-548K12.3, DUSP8P2, SERBP1P3, KCTD9P2, TERT, CCDC63, GUCY2GP, LGALS16, PFKFB1, CIMAP2, SCOCP1, LDHAL6DP, MYF5, DUX4L37, ARMH1, RP11-71B7.1, CHRM1, FAM194C, GRID2IP, MAFIP, NLRP6, NPB,
MGAT4D, SSX6P, RP11-176H8.3, OLFM3, PIGZ, ISX, IGFL1P1, OR7E4P, RP11-287J9.1, USP17L8, RP11-506H20.2, CTD-2272G21.2, RLBP1, RP1-209B5.2, CTA-292E10.7, RP11-561O4.1, RPL21P24, TEX19, C16orf90, MICD, RPL21P1, OR10H4, CEACAMP1, DLK2, RP11-576C12.1,
LCE1E, HOXA2, RP11-173M1.5, USP17L20, RPL34P6, SNRPCP14, NOX3, NCAN, FAM197Y2, OR7E126P, TUBG1P, PDIA2, UNC93B7, SSX4, SSX4B, FEN1P1, GJC3, RP11-378J18.10, GAPDHP55, PRR23D2, FXYD4, TP53TG3F, CLEC18B, GOLGA6C, AC006987.6

Transcription factor: ATOH1 (atonal bHLH transcription factor 1)
